Organism: Mus musculus
Source: miEAA, GO Annotations indirect mature

microRNAs (4):
- mmu-miR-24-3p
- mmu-miR-301b-3p
- mmu-miR-124-3p
- mmu-miR-19b-3p

microRNA set: IMP metabolic process (GO:0046040)
